GO term: intestinal enterochromaffin enteroendocrine cell differentiation
Species: Homo sapiens
Database: Gene Ontology annotations
Description: The process in which relatively unspecialized cells acquire specialized structural and/or functional features of an intestinal enterochromaffin enteroendocrine cell. Enterochromaffin enteroendocrine cells are found in the gastrointestinal mucosa and secrete serotonin and some neurotransmitters including enkephalins and substance P.
Identifier: GO:7770020
Synonyms: type EC enteroendocrine cell differentiation
Parent terms: is a enteroendocrine cell differentiation; is a neuroendocrine cell differentiation
Aspect: biological process
Evidence codes: IDA direct assay

Genes annotated directly (1):
- PAX4 (paired box 4): involved in, IDA PMID:37883554
